Phenotype: Elevated urinary 2,8-dihydroxyadenine level
Species: Homo sapiens
Database: Human Phenotype Ontology gene annotations
Description: The amount of 2,8-dihydroxyadenine in the urine, normalized for urine concentration, is above the upper limit of normal.
Identifier: HP:6000803
Parent terms: is a Abnormal urinary purine level

Genes with this phenotype in their diseases (1):
- APRT (adenine phosphoribosyltransferase): adenine phosphoribosyltransferase deficiency (OMIM:614723)
